Organism: Homo sapiens
Source: CellMarker 2.0
Tissue: Colon
Condition: normal

Marker genes (1):
- Chromogranin: experiment (PMID 2721879)

Cell type: Endocrine cell, Colon
Cell Ontology: CL:0000163
Papers: Developmental profile of chromogranin, hormonal peptides, and 5-hydroxytryptamine in gastrointestinal endocrine cells. Gastroenterology 1989 (PMID 2721879)
